Epithelial Cell Lung CL:0000066
Mus musculus, Enrichr library Tabula Muris

Set type: marker genes of a cell type
Resource: https://tabula-muris.ds.czbiohub.org/

Genes (52):
- Adam28 (a disintegrin and metallopeptidase domain 28)
- Agr3 (anterior gradient 3)
- Ak7 (adenylate kinase 7)
- Akap14 (A kinase anchor protein 14)
- Mak (male germ cell-associated kinase)
- Ankrd45 (ankyrin repeat domain 45)
- Atp2c2 (ATPase, Ca++ transporting, type 2C, member 2)
- Ccdc17 (coiled-coil domain containing 17)
- Cdhr3 (cadherin-related family member 3)
- Cdkl4 (cyclin dependent kinase like 4)
- Cfap263 (cilia and flagella associated protein 263)
- Cidea (cell death-inducing DNA fragmentation factor, alpha subunit-like effector A)
- Drc12 (dynein regulatory complex subunit 12)
- Drc2 (dynein regulatory complex subunit 2)
- Efcab10 (EF-hand calcium binding domain 10)
- Fam47e (family with sequence similarity 47, member E)
- Fam81a (family with sequence similarity 81, member A)
- Foxj1 (forkhead box J1)
- Gas2l2 (growth arrest-specific 2 like 2)
- Hs6st2 (heparan sulfate 6-O-sulfotransferase 2)
- Hydin (HYDIN, axonemal central pair apparatus protein)
- Itpka (inositol 1,4,5-trisphosphate 3-kinase A)
- Kcnmb4 (potassium large conductance calcium-activated channel, subfamily M, beta member 4)
- Kif27 (kinesin family member 27)
- Kndc1 (kinase non-catalytic C-lobe domain (KIND) containing 1)
- Ldlrad1 (low density lipoprotein receptor class A domain containing 1)
- Lhb (luteinizing hormone beta)
- Lrrc10b (leucine rich repeat containing 10B)
- Lrrc23 (leucine rich repeat containing 23)
- Lrrc34 (leucine rich repeat containing 34)
- Lrriq1 (leucine-rich repeats and IQ motif containing 1)
- Meig1 (meiosis expressed gene 1)
- Mlf1 (myeloid leukemia factor 1)
- Nme5 (NME/NM23 family member 5)
- Rp1 (retinitis pigmentosa 1 (human))
- Rsph1 (radial spoke head 1 homolog (Chlamydomonas))
- Rsph4a (radial spoke head 4 homolog A (Chlamydomonas))
- Saxo4 (stabilizer of axonemal microtubules 4)
- Spag17 (sperm associated antigen 17)
- Spag6 (sperm associated antigen 6)
- Spag8 (sperm associated antigen 8)
- Spata18 (spermatogenesis associated 18)
- Stk33 (serine/threonine kinase 33)
- Syt5 (synaptotagmin V)
- Tekt1 (tektin 1)
- Tmem212 (transmembrane protein 212)
- Ttc16 (tetratricopeptide repeat domain 16)
- Ttc29 (tetratricopeptide repeat domain 29)
- Ttll9 (tubulin tyrosine ligase-like family, member 9)
- Ubxn10 (UBX domain protein 10)
- Vwa3a (von Willebrand factor A domain containing 3A)
- Zmynd10 (zinc finger, MYND domain containing 10)
